ZDHHC11 human tf ARCHS4 coexpression
Homo sapiens, Enrichr library ARCHS4 TFs Coexp

Set type: genes whose expression correlates most with the named gene across public RNA-seq samples
Resource: http://amp.pharm.mssm.edu/archs4

Genes (299):
DNAAF1 CACNA1A NXPH4 NOS1AP RP5-878I13.1 CFAP45 ADGRL1 ZBBX DNAAF3 AGAP3 KLHL17 CENATAC KIF19 C7orf57 PIERCE1 SLIT1 IFT172 DENND6B CROCC FZD3 MICAL3 DLG5 ROBO3 CFAP77 DNAH2
HAUS5 FIMP1 FSD1 SPDYE6 TOGARAM2 SCRT1 NDN ARHGEF10L STMN4 TPPP3 IFT27 LRRC10B EME2 PTCH1 CCDC17 NWD1 CELSR3 DNAJA4 SPATA18 FRMPD2 SNTN SERP2 PIGQ RHBDL1 CFAP91
NICOL1 TEX14BP TUBA5P PLXNB1 REM2 RP11-349N19.2 MNT PDE4C CFAP65 SAXO2 NDOR1 DNAH5 CCDC187 AL132640.1 LRRC46 KCNIP3 MSLNL MTATP8P2 EFHC1 SMARCA4 KLHL35 TTC3 ADAMTS13 RABL2B ARHGEF37
C6orf118 C2CD4C RP11-603B24.2 CCDC190 WASH6P PHF21B CFAP70 DMRTA2 GSG1 AC133644.3 GAS2L2 MAPK15 CCDC40 RP11-317B7.2 ATN1 PGM5P2 MAP6 DNAH12 YJEFN3 DNM1P51 SF3A2 CFAP73 MYO6 PI4KAP1 PKD1P6
TAC3 SRCIN1 PTOV1 INSM1 CIMIP1 NFASC ACAP3 SERTAD2 AC093166.3 TP73 SAMD1 DNAI2 CCR4 RNF214 METRN FHAD1 UNCX DDX11 BEGAIN LEMD1 DMWD FAM216B ODAD4 DNAH3 FAM219A
ZNF618 ARHGAP33 CFAP90 CCDC33 IFT140 RSPH4A STMND1 TTC9B PKD1P1 LHX5 TUBA1A RFX3 GTF2IP13 KIF5C RIMBP3B RP11-467J12.4 CFAP157 CFAP141 SMARCAL1 CFAP43 FOXJ1 HNRNPA0 ATAD3B OR2A7 RPS15AP38
GOLGA2P5 DNAH9 AL353662.1 MTA1 RP11-5A19.5 GLB1L2 ZACN MAGEB10 WFIKKN1 LRRC45 NACAD TNRC6C ERICH3 UCHL1 GPC2 CENPV CAPSL CDHR3 CAPS GARNL3 MZF1 ZSCAN18 MAP1B SPAG17 KLC1
GPR162 FBXO17 TSNAXIP1 LIAT1 MS4A8 FAM81B WFDC6 WDR90 ZMYND10 CCDC74A ZC3H13 PLEKHH3 EFS ARHGAP39 APBB3 HES5 DLEC1 CFAP100 LDLRAD1 PLEKHS1 PKMYT1 ANKRD13B ZFHX4 DNALI1 UBXN10
SEPTIN14P12 RP11-19G24.1 FNDC5 C11orf16 DRC5 CHD7 SCGB1A1 MUC4 CYP4B1 RSPH1 RP11-421N8.1 RP11-250H24.2 HMGN1P38 LRGUK GPM6A MAPK12 CELF5 CR392000.1 STAG2 SPAG8 CHST8 WDR38 VWA3B TSPAN19 CFAP276
DROSHA WASH5P INA BRD9 C1orf159 SPDYE2 CIBAR2 CFAP263 FANCA ARVCF KMT2B TTLL9 CSNK1E RP11-113K21.1 MATCAP1 NGRN SPAG6 CEBPE TEKT1 AMPH AMY1C CNIH2 NPIPA1 LRRC71 RAD18
DRC3 C21orf58 CCNO WHRN RNY4P13 DRC1 PIDD1 PROSER3 RIMBP3 SLPI RP11-325O24.5 RASGEF1C ZDHHC11B SPEF1 DNAH10 FLRT1 LDC1P RP11-613E4.5 AGAP1 GOLGA2P7 CTXN1 LMNTD2 RUNDC3A COQ4 THBS3
WNK2 CFAP46 ALDH3B1 CCDC78 MYT1 LLNLR-304A6.2 PRR36 SLC22A23 CLXN AC092610.12 BRSK2 ODAD1 C1orf87 RP11-341N2.5 KIAA1549 SLC16A11 NPDC1 DNAI1 CFAP44 CRACDL LRP3 ELAVL3 DCDC2B TMEM231
